positive regulation of cardiac muscle cell contraction
Mus musculus, Gene Ontology annotations

Any process that activates or increases the frequency, rate or extent of cardiac muscle cell contraction.

Identifier: GO:0106134
Parent terms: is a regulation of cardiac muscle cell contraction; is a positive regulation of actin filament-based movement
Regulates: positively regulates cardiac muscle cell contraction
Aspect: biological process
Evidence codes: IDA direct assay; IMP mutant phenotype; ISO sequence orthology; ISS sequence or structural similarity

Genes annotated directly (4):
- Adrb2 (adrenergic receptor, beta 2): involved in, IDA PMID:18056263
- Atp2a1 (ATPase, Ca++ transporting, cardiac muscle, fast twitch 1): involved in, ISS
- Cacna1h (calcium channel, voltage-dependent, T type, alpha 1H subunit): involved in, ISO
- Strit1 (small transmembrane regulator of ion transport 1): involved in, IMP PMID:30299255
